ZNF99 (zinc finger protein 99)
Homo sapiens, ChEA3 tissue library, pancreas

Content: genes co-expressed with the factor in samples of this tissue

Co-expressed genes (300):
AC010886.2, AC083899.1, RP11-362F19.2, LRRC37A5P, RP1-296G17.3, RPL21P135, HSP90AB7P, BTBD7P1, TDRD12, KIAA1210, PCDHB1, MS4A2, ANKRD45, GPR83, TMPRSS11B, CTC-543D15.1, CNDP1, AICDA, OR1AB1P, MKRN9P, ZNF492, RP11-483G21.3, RP11-15G8.1, CCNB3P1, CTSLP2,
TMEM239, RP11-358L22.2, RP1-34L19.1, PPIAL4G, RP5-994D16.11, MS4A10, ZNF726, NANOGP1, RP11-119F7.3, TRIM72, LGI1, TERB1, CNR2, GDPGP1, TNIP3, EIF2S2P5, PGBD4, GPLD1, MAEL, SHCBP1L, AC074141.3, RP11-354K4.1, GSDMA, H2BC26, CFAP251,
ALG14, RP11-163G10.2, ANKRD30B, IBA57, NAP1L1P2, KB-1980E6.2, SCRG1, MEIOC, FBXO48, MTRNR2L4, RP11-114M5.1, RP11-503N18.5, RP11-383G6.4, MIR9-1HG, ENO4, NIFKP4, GRM7, CSF2RA, RP11-451G4.2, GAN, WBP2NL, AC005281.1, MYO3B, RHOXF2B, RPL7P10,
ANKUB1, RGSL1, BCDIN3D, PPIL6, RP11-473P24.2, IL5RA, MYADML, DDX6P2, CCR4, AC016712.1, FFAR2, RP11-345I18.4, RBM17P4, FAM110D, INTS6, RP11-608O8.2, ZNF519P3, ZNF733P, UBTFL11, GSTA9P, SLC36A2, MTND5P29, RP11-359H18.2, RP11-494M8.1, BNIP3P8,
RP11-157G21.2, RNASEH2B, HMGB3P5, ZNF736P1Y, AC063976.7, ZNF285, RPL7P36, RPL5P17, AC073055.2, RPS6P21, RP4-791C19.1, ST13P3, ZNF849P, HMGB3P14, LYPD4, AC004938.5, CDR1, RP11-112N23.1, ZNF680P1, RP11-561N12.2, KLLN, SYCP3, ZNF688, STAR, RP6-22P16.1,
ZNF876P, AKAP17BP, CCDC148, RP11-613H2.2, HNRNPA1P23, RPS3AP5, RPL6P21, RP11-631M6.3, LLNLF-187D8.1, RP11-347H15.2, RPS2P45, ERVFRD-1, ZNF284, CIBAR1P1, ERCC4, SLC26A4, CCNDBP1, CIMIP5, RP11-353N4.5, SHLD2P2, RPL23AP19, NPM1P14, RHD, ABC7-42418200C9.1, SPMIP2,
ST13P5, CTD-2538A21.1, FUCA1P1, RP11-809N15.3, MTND5P21, CMB9-14B22.1, AC010733.5, ZNF92P2, AC017078.1, CD3G, KIAA0825, SDHCP4, TPM4P1, PPARA, OFCC1, CFAP107, TPT1P11, ZNF723, TBR1, AC005480.1, HNRNPA1P28, SNX27, TUBB4BP7, MTND2P40, CCNL2P1,
TUBBP2, GPATCH2, ST13P4, SULT1A1, RP11-531F16.3, RP3-341D10.1, AC078899.3, RP11-39C10.1, UBE2NL, CRB1, RP11-694O4.1, TPT1P12, MMACHC, ERHP1, LRRC37A, ZIM3, CACNG2, UBTFL9, CDKL1, MARVELD2, RP11-160A9.3, RP11-386I23.1, SALL3, RP4-673D20.6, NDUFB4P2,
MAS1, ZNF969P, AFMID, EEF1A1P31, AC073264.10, RP11-561B11.1, SEC14L3, PCNX2, DPPA4, RP11-340I6.5, AC002429.5, AC090453.1, RPL5P14, AC008686.1, SRGAP2B, ZNF72BP, FAM76A, ZNF66, RP11-179A10.2, OR2H2, MTND1P14, RPL22P18, DASS-23B5.1, GCM1, SRMP2,
RHOXF2, GTF2IRD2P1, RP11-104C4.6, WIF1, HNRNPA1P26, PPIE, BCORP1, OR7E148P, RP11-21G15.1, SUZ12P1, RP11-146N23.1, CTAGE12P, OFD1P17, COL28A1, ZNF98, MARK2P8, AGBL4, RP11-466F5.9, ZBTB25, ZG16, RP11-532L16.1, RRN3P1, CHST5, HTATSF1P1, RP11-93O17.2,
RP11-43P5.1, RP11-420K14.1, DNAJB5P1, DMBT1L1, EYA1, CTD-3233P19.8, C10orf67, TSHR, TSPYL1, OR7E21P, FAM74A4, ZC3H10, RP11-113I24.1, AC091493.1, SLC25A48, LILRA5, SCUBE1, SLC35G3, ZNF100, CD47, OR8B5P, RPL7AP10, RP5-928E24.4, CALN1, EMX2,
AC004386.4, CELF5, RP4-814D15.2, CTD-2062F14.2, RP11-628J14.1, RPGRIP1, NDUFAF4P2, FGF8, MOBP, RP3-499B10.3, PAX1, DCLRE1C, TTC39C, SLC60A2P1, SCYL3, TEDDM1, HMGN1P14, RPS3AP46, LMO3, RP11-350G24.2, ZNF729, RP11-66N5.2, MTHFD2P1, ZNF578, AC025263.3
